APPL2 (Homo sapiens): relations recorded in curated interaction databases

APPL2 interacts with ABI2 (BioGRID) [PMID 22863883]; ACE2 (BioGRID) [PMID 34709727]; ACOT9 (BioGRID) [PMID 35831314]; ANKFY1 (BioGRID) [PMID 34079125]; APPL1 (IntAct/BioGRID/HPRD) [PMID 15016378, 16189514, 17030088, 18034774, 23414517, 24879834 and 6 more]; ARAP2 (IntAct) [PMID 24879834]; ATF3 (IntAct/BioGRID) [PMID 25814554]; ATG16L1 (BioGRID) [PMID 37689310]; CLCN5 (BioGRID) [PMID 33961781]; CLNS1A (BioGRID) [PMID 35271311]; CNMD (IntAct/BioGRID) [PMID 25814554]; CRADD (IntAct/BioGRID) [PMID 25416956, 31515488]; CRBN (IntAct/BioGRID) [PMID 25814554]; CRLF3 (IntAct/BioGRID) [PMID 25814554]; CRYAA (BioGRID) [PMID 24453475]; DOK3 (IntAct/BioGRID) [PMID 25814554]; EGFR (IntAct/BioGRID) [PMID 35384245]; EPM2AIP1 (IntAct/BioGRID) [PMID 32296183]; ESR1 (IntAct/BioGRID) [PMID 31527615]; FGFR4 (IntAct/BioGRID) [PMID 35384245]; FMR1 (IntAct) [PMID 31413325]; FSHR (BioGRID) [PMID 17030088]; GIPC1 (IntAct/BioGRID) [PMID 29467281, 33961781]; HSPA2 (BioGRID) [PMID 33961781]; HUNK (IntAct) [PMID 35914814].
APPL2 interacts with IFITM1 (BioGRID) [PMID 34709727]; IFITM3 (BioGRID) [PMID 34709727]; KIFC3 (IntAct/BioGRID) [PMID 32296183]; KMT2C (IntAct/BioGRID) [PMID 25814554]; LAMP1 (IntAct/BioGRID) [PMID 29568061]; LAMP2 (BioGRID) [PMID 34079125]; LAMP3 (BioGRID) [PMID 34079125]; LAMTOR1 (BioGRID) [PMID 34079125]; LDHAL6B (IntAct/BioGRID) [PMID 25814554]; LGALS9B (IntAct) [PMID 25814554]; LGALS9C (BioGRID) [PMID 25814554]; LINC02875 (IntAct/BioGRID) [PMID 25814554]; LIX1 (IntAct/BioGRID) [PMID 25814554]; MAPRE3 (IntAct/BioGRID) [PMID 25814554]; MLST8 (IntAct/BioGRID) [PMID 25814554]; MTA2 (IntAct/BioGRID/HPRD) [PMID 15016378]; MYO6 (IntAct/BioGRID) [PMID 29467281, 35271311]; NTRK1 (BioGRID) [PMID 25921289]; PINK1 (IntAct/BioGRID) [PMID 25814554]; POLR2E (BioGRID) [PMID 35271311]; POLR3B (BioGRID) [PMID 35271311]; POLR3F (BioGRID) [PMID 35271311]; POLR3H (BioGRID) [PMID 35271311]; POT1 (IntAct/BioGRID) [PMID 21044950]; PRR35 (IntAct/BioGRID) [PMID 32296183].
APPL2 interacts with RAB11A (BioGRID) [PMID 34079125, 37232246]; RAB22A (IntAct/BioGRID/HPRD) [PMID 16189514, 25416956, 31515488, 32296183]; RAB25 (BioGRID) [PMID 37232246]; RAB4A (BioGRID) [PMID 37232246]; RAB5A (IntAct/BioGRID/HPRD) [PMID 15016378, 18034774, 29568061, 34079125]; RAB5C (IntAct/BioGRID) [PMID 25416956, 31515488, 32296183, 34079125]; RAB7A (BioGRID) [PMID 34432599]; RAI2 (IntAct/BioGRID) [PMID 25814554]; RBBP7 (IntAct/BioGRID/HPRD) [PMID 15016378]; RBP7 (IntAct/BioGRID) [PMID 25814554]; RHOH (BioGRID) [PMID 31871319]; RIGI (BioGRID) [PMID 32513696]; RIPOR1 (BioGRID) [PMID 22863883]; RUVBL2 (BioGRID) [PMID 19433865]; SNCA (BioGRID) [PMID 36634849]; SOS1 (IntAct) [PMID 24879834]; STX7 (BioGRID) [PMID 34079125]; SUV39H2 (IntAct/BioGRID) [PMID 23455924, 25416956, 31515488, 32296183]; TBC1D1 (IntAct) [PMID 24879834]; TFRC (BioGRID) [PMID 34709727]; TGOLN2 (IntAct/BioGRID) [PMID 29568061]; TINF2 (IntAct/BioGRID) [PMID 21044950]; TPM1 (BioGRID) [PMID 22863883]; TRIM67 (BioGRID) [PMID 36215168]; TSC1 (IntAct/BioGRID) [PMID 25814554].
APPL2 interacts with YWHAE (IntAct/BioGRID) [PMID 30021884].